conversion of methionyl-tRNA to N-formyl-methionyl-tRNA
Drosophila melanogaster, Gene Ontology annotations

The modification process that results in the conversion of methionine charged on a tRNA(fMet) to N-formyl-methionine-tRNA(fMet).

Identifier: GO:0071951
Parent terms: is a charged-tRNA amino acid modification
Aspect: biological process
Evidence codes: IBA biological aspect of ancestor; IEA electronic annotation; ISS sequence or structural similarity

Genes annotated directly (1):
- CG1750 (uncharacterized protein): involved in, IEA; ISS; IBA
